# Broad foot

Organism: Homo sapiens
Source: Enrichr library DisGeNET
Set type: genes associated with a disease
Resource: https://www.disgenet.org

Genes (29):
- AGPAT2 (1-acylglycerol-3-phosphate O-acyltransferase 2)
- AIP (AHR interacting HSP90 co-chaperone)
- BBS1 (Bardet-Biedl syndrome 1)
- BBS4 (Bardet-Biedl syndrome 4)
- BMPR1B (bone morphogenetic protein receptor type 1B)
- BSCL2 (BSCL2 lipid droplet biogenesis associated, seipin)
- CAV1 (caveolin 1)
- DYM (dymeclin)
- EED (embryonic ectoderm development)
- EZH2 (enhancer of zeste 2 polycomb repressive complex 2 subunit)
- FGD1 (FYVE, RhoGEF and PH domain containing 1)
- FGFR1 (fibroblast growth factor receptor 1)
- FOS (Fos proto-oncogene, AP-1 transcription factor subunit)
- GPC3 (glypican 3)
- GPC4 (glypican 4)
- GPR101 (G protein-coupled receptor 101)
- LMBR1 (limb development membrane protein 1)
- MASP1 (MBL associated serine protease 1)
- MKKS (MKKS centrosomal shuttling protein)
- NLRP3 (NLR family pyrin domain containing 3)
- NSD1 (nuclear receptor binding SET domain protein 1)
- PHF6 (PHD finger protein 6)
- PHGDH (phosphoglycerate dehydrogenase)
- PPARG (peroxisome proliferator activated receptor gamma)
- PSAT1 (phosphoserine aminotransferase 1)
- PTH1R (parathyroid hormone 1 receptor)
- SDCCAG8 (SHH signaling and ciliogenesis regulator SDCCAG8)
- SUZ12 (SUZ12 polycomb repressive complex 2 subunit)
- TBL1XR1 (TBL1X/Y related 1)
